Organism: Homo sapiens
Source: Gene Ontology annotations
Aspect: biological process
Evidence codes: IDA direct assay; IMP mutant phenotype; ISS sequence or structural similarity

Genes annotated directly (13):
- ABCB1 (ATP binding cassette subfamily B member 1): involved in, IMP (has start location apical cytoplasm; has end location basolateral cytoplasm; occurs in choroid plexus epithelial cell) PMID:25986174; IDA (has input rhodamine 123) PMID:28757552
- ABCC1 (ATP binding cassette subfamily C member 1 (ABCC1 blood group)): involved in, IMP (has start location apical cytoplasm; has end location basolateral cytoplasm; occurs in choroid plexus epithelial cell) PMID:25986174
- ABCC2 (ATP binding cassette subfamily C member 2): involved in, ISS (occurs in blood brain barrier; has input phenytoin; occurs in frontal cortex); ISS (occurs in blood brain barrier; occurs in amygdala; has input phenobarbital; occurs in blood brain barrier; occurs in hippocampal formation)
- ABCG2 (ATP binding cassette subfamily G member 2 (JR blood group)): involved in, IDA (has start location basal plasma membrane; has end location apical plasma membrane; occurs in microvascular endothelial cell; occurs in cerebral cortex endothelial cell; has input mitoxantrone) PMID:12958161
- CXADR (CXADR cell adhesion molecule): involved in, IMP PMID:15800062
- GOLGA1 (golgin A1): involved in, IDA PMID:34969853
- GPLD1 (glycosylphosphatidylinositol specific phospholipase D1): involved in, ISS
- PARP12 (poly(ADP-ribose) polymerase family member 12): involved in, IDA PMID:34969853
- PRKD1 (protein kinase D1): involved in, IDA PMID:34969853
- SLC1A1 (solute carrier family 1 member 1): involved in, ISS (has target start location basal plasma membrane; has target end location apical plasma membrane; part of L-aspartate transmembrane transport; has target start location basal plasma membrane; has target end location apical plasma membrane)
- SLC1A2 (solute carrier family 1 member 2): involved in, ISS (has target start location basal plasma membrane; has target end location apical plasma membrane; part of L-aspartate transmembrane transport; has target start location basal plasma membrane; has target end location apical plasma membrane)
- SLC1A3 (solute carrier family 1 member 3): involved in, ISS (has target start location basal plasma membrane; has target end location apical plasma membrane; part of L-aspartate transmembrane transport; has target start location basal plasma membrane; has target end location apical plasma membrane)
- SLC26A6 (solute carrier family 26 member 6): involved in, ISS

Further genes annotated to more specific terms (22):
ITPR1 CLCNKA RHCG SLC5A1 EDN1 P2RY4 SLC12A2 PKP1 RHBG OSTM1 CLCN7 SLC12A1 AQP1 SLC9A4 CLCNKB EDNRB BEST1 CFTR CSF2 AHCYL1 AQP8 CLDN18

GO term: transepithelial transport
The directed movement of a substance from one side of an epithelium to the other.
Identifier: GO:0070633
Parent terms: is a transport
Child terms with annotated genes: transepithelial chloride transport (8); epithelial fluid transport (12); transepithelial ammonium transport (5)
